Organism: Homo sapiens
Source: Human Phenotype Ontology gene annotations (part 1 of 3)
Further genes annotated only to more specific terms: 373

Genes with this phenotype in their diseases (770):
- AARS2: combined oxidative phosphorylation defect type 8 (OMIM:614096, 1/2)
- ABCA12: autosomal recessive congenital ichthyosis 4B (OMIM:242500, 1/12)
- ABCC8: Isolated permanent neonatal diabetes mellitus (ORPHA:99885, frequent); diabetes mellitus, permanent neonatal 3 (OMIM:618857, 1/1)
- ACADSB: 2-methylbutyryl-CoA dehydrogenase deficiency (OMIM:610006, 1/1)
- ACAT1: Beta-ketothiolase deficiency (ORPHA:134, occasional)
- ACBD5: retinal dystrophy with leukodystrophy (OMIM:618863, 1/1)
- ACP5: Spondyloenchondrodysplasia (ORPHA:1855, occasional)
- ACTA1: congenital myopathy 2a, typical, autosomal dominant (OMIM:161800); Intermediate nemaline myopathy (ORPHA:171433, frequent); Severe congenital nemaline myopathy (ORPHA:171430, frequent); 3 more
- ACTB: developmental malformations-deafness-dystonia syndrome (OMIM:607371, 2/2)
- ADA: severe combined immunodeficiency, autosomal recessive, T cell-negative, B cell-negative, NK cell-negative, due to adenosine deaminase deficiency (OMIM:102700, 1/1)
- ADA2 (adenosine deaminase 2): Sneddon syndrome (ORPHA:820, frequent)
- ADAMTS2: Dermatosparaxis Ehlers-Danlos syndrome (ORPHA:1901, occasional); Ehlers-Danlos syndrome, dermatosparaxis type (OMIM:225410, 3/5)
- ADAMTSL2: Dermatosparaxis Ehlers-Danlos syndrome (ORPHA:1901, occasional)
- ADARB1: neurodevelopmental disorder with hypotonia, microcephaly, and seizures (OMIM:618862, 4/4)
- ADCY5: dyskinesia with orofacial involvement, autosomal dominant (OMIM:606703, 1/2); Dyskinesia with Orofacial Involvement, Autosomal Recessive (OMIM:619647, 4/6)
- ADGRG1: Bilateral frontoparietal polymicrogyria (ORPHA:101070, very frequent)
- ADNP: ADNP-related multiple congenital anomalies - intellectual disability - autism spectrum disorder (OMIM:615873, 1/10)
- AEBP1: Classical-like Ehlers-Danlos syndrome type 2 (ORPHA:536532, occasional); Ehlers-Danlos syndrome, classic-like, 2 (OMIM:618000, 2/5)
- AGK: Sengers syndrome (OMIM:212350, 1/2)
- AGO1: neurodevelopmental disorder with language delay and behavioral abnormalities, with or without seizures (OMIM:620292, 28/30)
- AGO2: Lessel-Kreienkamp syndrome (OMIM:619149, 21/21)
- AGR2: respiratory infections, recurrent, and failure to thrive with or without diarrhea (OMIM:620233, 3/13)
- AGTPBP1: neurodegeneration, childhood-onset, with cerebellar atrophy (OMIM:618276, 13/13); Pontocerebellar hypoplasia type 1 (ORPHA:2254, very frequent)
- AHCY: hypermethioninemia with deficiency of S-adenosylhomocysteine hydrolase (OMIM:613752)
- AHDC1 (AT-hook DNA binding motif containing 1): AHDC1-related intellectual disability-obstructive sleep apnea-mild dysmorphism syndrome (ORPHA:412069, very frequent); AHDC1-related intellectual disability - obstructive sleep apnea - mild dysmorphism syndrome (OMIM:615829, 9/9)
- AHI1: Joubert syndrome 3 (OMIM:608629)
- AIPL1: Leber congenital amaurosis (ORPHA:65, occasional)
- ALDH18A1: Autosomal recessive spastic paraplegia type 9B (ORPHA:447760, frequent); Autosomal dominant cutis laxa (ORPHA:90348, occasional)
- ALDH5A1: succinic semialdehyde dehydrogenase deficiency (OMIM:271980, 49/62)
- ALDOA: Glycogen storage disease due to aldolase A deficiency (ORPHA:57, occasional)
- ALG14: Congenital myasthenic syndrome with glycosylation defect (ORPHA:353327, frequent)
- ALG2: congenital myasthenic syndrome 14 (OMIM:616228, 5/5); congenital disorder of glycosylation, type Ii (OMIM:607906, 2/3); Congenital myasthenic syndrome with glycosylation defect (ORPHA:353327, frequent)
- ALMS1: Leber congenital amaurosis (ORPHA:65, occasional)
- ALPK3: cardiomyopathy, familial hypertrophic 27 (OMIM:618052, 4/12)
- ALS2: infantile-onset ascending hereditary spastic paralysis (OMIM:607225)
- AMFR: spastic paraplegia 89, autosomal recessive (OMIM:620379, 20/20)
- ANAPC7: Ferguson-Bonni neurodevelopmental syndrome (OMIM:619699)
- ANKRD17: Chopra-Amiel-Gordon syndrome (OMIM:619504, 20/29)
- ANTXR1: GAPO syndrome (OMIM:230740, very rare)
- AP3B1: Hermansky-Pudlak syndrome 2 (OMIM:608233, 1/1)
- APTX: coenzyme Q10 deficiency, primary, 1 (OMIM:607426)
- ARCN1: short stature, rhizomelic, with microcephaly, micrognathia, and developmental delay (OMIM:617164)
- ARHGEF2: neurodevelopmental disorder with midbrain and hindbrain malformations (OMIM:617523)
- ARID2: Coffin-Siris syndrome 6 (OMIM:617808)
- ARPC4: developmental delay, language impairment, and ocular abnormalities (OMIM:620141, 6/7)
- ASAH1: Farber lipogranulomatosis (OMIM:228000)
- ASL: Argininosuccinic aciduria (ORPHA:23, occasional)
- ASPA: Mild Canavan disease (ORPHA:314918, frequent); Severe Canavan disease (ORPHA:314911, very frequent)
- ASPM: microcephaly 5, primary, autosomal recessive (OMIM:608716, 1/1)
- ATL1: hereditary spastic paraplegia 3A (OMIM:182600); Autosomal dominant spastic paraplegia type 3 (ORPHA:100984, occasional)
- ATP1A3: Rapid-onset dystonia-parkinsonism (ORPHA:71517, frequent)
- ATP2A1: Brody myopathy (OMIM:601003, 1/1)
- ATP2B3: X-linked progressive cerebellar ataxia (OMIM:302500, 2/2); X-linked non progressive cerebellar ataxia (ORPHA:314978, frequent)
- ATP5F1A: Isolated ATP synthase deficiency (ORPHA:254913, frequent)
- ATP5F1D: Isolated ATP synthase deficiency (ORPHA:254913, frequent)
- ATP5F1E (ATP synthase F1 subunit epsilon): Isolated ATP synthase deficiency (ORPHA:254913, frequent)
- ATP5MK: Isolated ATP synthase deficiency (ORPHA:254913, frequent)
- ATP5PO: Isolated ATP synthase deficiency (ORPHA:254913, frequent)
- ATP6AP2: X-linked intellectual disability, Hedera type (ORPHA:93952, frequent); intellectual developmental disorder, X-linked, syndromic, Hedera type (OMIM:300423)
- ATP6V0A2 (ATPase H+ transporting V0 subunit a2): autosomal recessive cutis laxa type 2A (OMIM:219200); Autosomal recessive cutis laxa type 2, classic type (ORPHA:357074, very frequent)
- ATP6V1A: autosomal recessive cutis laxa type 2D (OMIM:617403, 1/1); Autosomal recessive cutis laxa type 2, classic type (ORPHA:357074, very frequent)
- ATP6V1E1: Autosomal recessive cutis laxa type 2, classic type (ORPHA:357074, very frequent)
- ATP9A: neurodevelopmental disorder with poor growth and behavioral abnormalities (OMIM:620242, 6/6)
- ATPAF2: Isolated ATP synthase deficiency (ORPHA:254913, frequent)
- ATRX: X-linked alpha-thalassemia-intellectual disability syndrome (ORPHA:847, frequent)
- ATXN7: Spinocerebellar ataxia type 7 (ORPHA:94147, frequent)
- ATXN7L3: Harel-Tora neurodevelopmental syndrome (OMIM:621377, 1/2)
- AUH: 3-methylglutaconic aciduria type 1 (OMIM:250950)
- AXIN1: craniometadiaphyseal osteosclerosis with hip dysplasia (OMIM:620558, 1/2)
- B3GALT6: B3GALT6-related spondylodysplastic Ehlers-Danlos syndrome (ORPHA:536467, frequent); Ehlers-Danlos syndrome, spondylodysplastic type, 2 (OMIM:615349, 5/10)
- B3GAT3: Larsen-like syndrome, B3GAT3 type (OMIM:245600, 5/5)
- B4GALT7: Ehlers-Danlos syndrome, spondylodysplastic type, 1 (OMIM:130070, 10/32)
- BAIAP2: developmental and epileptic encephalopathy 120 (OMIM:621468, 4/4)
- BAP1: Kury-Isidor syndrome (OMIM:619762, 6/11)
- BCKDK: branched-chain keto acid dehydrogenase kinase deficiency (OMIM:614923, 26/26)
- BCL11B: intellectual developmental disorder with speech delay, dysmorphic facies, and t-cell abnormalities (OMIM:618092, 11/12)
- BCOR (BCL6 corepressor): microphthalmia, syndromic 2 (OMIM:300166); microphthalmia, syndromic 1 (OMIM:309800, 4/4)
- BICD2 (BICD cargo adaptor 2): autosomal dominant childhood-onset proximal spinal muscular atrophy with contractures (OMIM:615290, 12/18); BICD2-related autosomal dominant childhood-onset proximal spinal muscular atrophy (ORPHA:363454, occasional); spinal muscular atrophy, lower extremity-predominant, 2b, prenatal onset, autosomal dominant (OMIM:618291)
- BIN1: myopathy, centronuclear, 2 (OMIM:255200); Autosomal recessive centronuclear myopathy (ORPHA:169186, frequent)
- BMPR1A (bone morphogenetic protein receptor type 1A): Juvenile polyposis of infancy (ORPHA:79076, occasional)
- BPTF: neurodevelopmental disorder with dysmorphic facies and distal limb anomalies (OMIM:617755, 8/10)
- BRAF: cardiofaciocutaneous syndrome 1 (OMIM:115150, 1/2)
- BSND: Bartter disease type 4A (OMIM:602522); Bartter syndrome type 4 (ORPHA:89938, frequent)
- CABP4: Leber congenital amaurosis (ORPHA:65, occasional)
- CACHD1: Davis-Wells syndrome (OMIM:621566, 1/3)
- CACNA1C (calcium voltage-gated channel subunit alpha1 C): neurodevelopmental disorder with hypotonia, language delay, and skeletal defects with or without seizures (OMIM:620029, 17/24)
- CACNA1S: congenital myopathy 18 (OMIM:620246, 11/11)
- CANT1: Desbuquois dysplasia 1 (OMIM:251450)
- CCDC78: congenital myopathy with internal nuclei and atypical cores (OMIM:614807, 2/5)
- CDCA7: immunodeficiency-centromeric instability-facial anomalies syndrome 3 (OMIM:616910, 2/4)
- CDH23: Usher syndrome type 1 (ORPHA:231169, frequent)
- CDK13: congenital heart defects, dysmorphic facial features, and intellectual developmental disorder (OMIM:617360, 5/5)
- CDK8: intellectual developmental disorder with hypotonia and behavioral abnormalities (OMIM:618748)
- CDKN1C: Silver-Russell syndrome due to a point mutation (ORPHA:397590, frequent)
- CEP290: Leber congenital amaurosis (ORPHA:65, occasional)
- CEP295: Seckel syndrome 11 (OMIM:620767, 2/2)
- CFAP20: retinitis pigmentosa 107 (OMIM:621587, 2/5)
- CFL2: nemaline myopathy 7 (OMIM:610687, 1/1)
- CHAMP1: neurodevelopmental disorder with hypotonia, impaired language, and dysmorphic features (OMIM:616579, 5/5)
- CHD5: parenti-mignot neurodevelopmental syndrome (OMIM:619873, 9/16)
- CHD7: CHARGE syndrome (OMIM:214800, 1/1)
- CHD8: intellectual developmental disorder with autism and macrocephaly (OMIM:615032, 15/18)
- CHKB: megaconial type congenital muscular dystrophy (OMIM:602541)
- CHRNA1: myasthenic syndrome, congenital, 1B, fast-channel (OMIM:608930)
- CHRND: congenital myasthenic syndrome 3C (OMIM:616323, 1/1)
- CHRNE: congenital myasthenic syndrome 4C (OMIM:608931)
- CHST14: Ehlers-Danlos syndrome, musculocontractural type 1 (OMIM:601776)
- CHST3: CHST3-related skeletal dysplasia (ORPHA:263463, frequent); Larsen-like syndrome, B3GAT3 type (OMIM:245600, 5/5)
- CIC: intellectual developmental disorder, autosomal dominant 45 (OMIM:617600, 1/1)
- CILK1: Cranioectodermal dysplasia 6 (OMIM:621337, 4/5)
- CLCN6: neuronal ceroid lipofuscinosis 15 (OMIM:619173, 3/3)
- CLCNKA: Bartter disease type 4B (OMIM:613090); Bartter syndrome type 4 (ORPHA:89938, frequent)
- CLCNKB: Bartter disease type 4B (OMIM:613090); Bartter syndrome type 4 (ORPHA:89938, frequent)
- CNKSR2 (connector enhancer of kinase suppressor of Ras 2): intellectual developmental disorder, X-linked, syndromic, Houge type (OMIM:301008, 1/1)
- CNOT2: intellectual developmental disorder with nasal speech, dysmorphic facies, and variable skeletal anomalies (OMIM:618608)
- CNTNAP2: CNTNAP2-related developmental and epileptic encephalopathy (ORPHA:163681, frequent)
- COA8 (cytochrome c oxidase assembly factor 8): Non-progressive predominantly posterior cavitating leukoencephalopathy with peripheral neuropathy (ORPHA:436271, frequent)
- COG3: congenital disorder of glycosylation, type IIbb (OMIM:620546, 2/3)
- COG4: microcephalic osteodysplastic dysplasia, Saul-Wilson type (OMIM:618150, 12/14)
- COG5: COG5-congenital disorder of glycosylation (OMIM:613612, 7/7); COG5-CDG (ORPHA:263487, very frequent)
- COL12A1: Myopathic Ehlers-Danlos syndrome (ORPHA:536516, frequent); Bethlem myopathy 2 (OMIM:616471, 1/1); Ullrich congenital muscular dystrophy 2 (OMIM:616470, 3/3)
- COL13A1: congenital myasthenic syndrome 19 (OMIM:616720, 1/3)
- COL1A1: Arthrochalasia Ehlers-Danlos syndrome (ORPHA:1899, very frequent); Classical Ehlers-Danlos syndrome (ORPHA:287, occasional)
- COL1A2: Arthrochalasia Ehlers-Danlos syndrome (ORPHA:1899, very frequent)
- COL2A1: Spondyloepiphyseal dysplasia congenita (ORPHA:94068, occasional); Kniest dysplasia (OMIM:156550)
- COL3A1: polymicrogyria with or without vascular-type Ehlers-Danlos syndrome (OMIM:618343, very rare)
- COL5A1: Classical Ehlers-Danlos syndrome (ORPHA:287, occasional)
- COL5A2: Classical Ehlers-Danlos syndrome (ORPHA:287, occasional)
- COL6A1: Ullrich congenital muscular dystrophy 1A (OMIM:254090); Bethlem myopathy 1A (OMIM:158810, 1/1)
- COL6A2: Ullrich congenital muscular dystrophy 1B (OMIM:620727, 3/3)
- COL6A3: Bethlem myopathy 1C (OMIM:620726, 1/2)
- COQ2: coenzyme Q10 deficiency, primary, 1 (OMIM:607426)
- COQ4: neonatal encephalomyopathy-cardiomyopathy-respiratory distress syndrome (OMIM:616276, 2/3)
- COQ7: primary coenzyme Q10 deficiency 8 (OMIM:616733)
- COX10 (cytochrome c oxidase assembly factor heme A:farnesyltransferase COX10): mitochondrial complex IV deficiency, nuclear type 1 (OMIM:220110)
- COX15: mitochondrial complex IV deficiency, nuclear type 1 (OMIM:220110)
- COX6B1: mitochondrial complex IV deficiency, nuclear type 1 (OMIM:220110)
- COXFA4: mitochondrial complex IV deficiency, nuclear type 21 (OMIM:619065, 2/4)
- CPE: BDV syndrome (OMIM:619326, 3/3)
- CPSF3: neurodevelopmental disorder with microcephaly, hypotonia, nystagmus, and seizures (OMIM:619876, 4/8)
- CPT1A: carnitine palmitoyl transferase 1A deficiency (OMIM:255120, 1/1)
- CRAT: neurodegeneration with brain iron accumulation 8 (OMIM:617917, 1/1)
- CRB1: Leber congenital amaurosis (ORPHA:65, occasional)
- CREBBP: Menke-Hennekam syndrome (ORPHA:592574, frequent)
- CRPPA: Congenital muscular dystrophy without intellectual disability (ORPHA:370980, frequent)
- CRX: Leber congenital amaurosis (ORPHA:65, occasional)
- CSGALNACT1: skeletal dysplasia, mild, with joint laxity and advanced bone age (OMIM:618870, 2/2)
- CTBP1: hypotonia, ataxia, developmental delay, and tooth enamel defect syndrome (OMIM:617915, 4/4)
- CTDP1: congenital cataracts-facial dysmorphism-neuropathy syndrome (OMIM:604168)
- CTNNB1: Intellectual disability-eye abnormalities-microcephaly-peripheral spasticity syndrome (ORPHA:404473, very frequent); Familial exudative vitreoretinopathy (ORPHA:891, occasional)
- CUL3: neurodevelopmental disorder with or without autism or seizures (OMIM:619239, 1/1)
- CUL4B: intellectual developmental disorder, X-linked, syndromic, Cabezas type (OMIM:300354, 5/5)
- CUX1 (cut like homeobox 1): global developmental delay with or without impaired intellectual development (OMIM:618330, 7/9)
- CYP27B1: vitamin D-dependent rickets, type 1A (OMIM:264700); Hypocalcemic vitamin D-dependent rickets (ORPHA:289157, very frequent)
- CYP2R1: Hypocalcemic vitamin D-dependent rickets (ORPHA:289157, very frequent)
- CYP2U1: hereditary spastic paraplegia 56 (OMIM:615030)
- DAG1: Alpha-dystroglycan-related limb-girdle muscular dystrophy R16 (ORPHA:280333, frequent)
- DAGLA: benign paroxysmal tonic upgaze of childhood with ataxia (OMIM:168885, 9/9)
- DARS1 (aspartyl-tRNA synthetase 1): hypomyelination with brain stem and spinal cord involvement and leg spasticity (OMIM:615281, 3/10)
- DARS2: Leukoencephalopathy with brain stem and spinal cord involvement-high lactate syndrome (ORPHA:137898, occasional); leukoencephalopathy with brain stem and spinal cord involvement-high lactate syndrome (OMIM:611105)
- DCX: lissencephaly type 1 due to doublecortin gene mutation (OMIM:300067)
- DDC: Aromatic L-amino acid decarboxylase deficiency (ORPHA:35708, frequent)
- DDR2: spondyloepimetaphyseal dysplasia-short limb-abnormal calcification syndrome (OMIM:271665, 15/22)
- DEAF1: intellectual disability, autosomal dominant 24 (OMIM:615828, 4/4); intellectual disability-epilepsy-extrapyramidal syndrome (OMIM:617171, 3/3)
- DHRS3: craniosynostosis-scoliosis syndrome (OMIM:621499, 4/4)
- DHX30: neurodevelopmental disorder with severe motor impairment and absent language (OMIM:617804, 12/12)
- DLAT: pyruvate dehydrogenase E2 deficiency (OMIM:245348, 1/2)
- DLG3: intellectual developmental disorder, X-linked 90 (OMIM:300850, 6/6)
- DLK1: Temple syndrome due to maternal uniparental disomy of chromosome 14 (ORPHA:96184, very frequent); Temple syndrome due to paternal 14q32.2 hypomethylation (ORPHA:254531, very frequent); Temple syndrome due to paternal 14q32.2 microdeletion (ORPHA:254525, very frequent)
- DMD: Duchenne muscular dystrophy (ORPHA:98896, very frequent)
- DMXL2: polyendocrine-polyneuropathy syndrome (OMIM:616113, 3/3)
- DNAJC21 (DnaJ heat shock protein family (Hsp40) member C21): bone marrow failure syndrome 3 (OMIM:617052, 1/4)
- DNASE2: autoinflammatory-pancytopenia syndrome due to DNASE2 deficiency (OMIM:619858, 1/1)
- DNM2: autosomal dominant centronuclear myopathy (OMIM:160150)
- DOLK: DK1-CDG (ORPHA:91131, occasional)
- DONSON: Meier-Gorlin syndrome 10 (OMIM:621528, 2/3)
- DPAGT1: congenital myasthenic syndrome 13 (OMIM:614750); Congenital myasthenic syndrome with glycosylation defect (ORPHA:353327, frequent)
- DPF2: Coffin-Siris syndrome 7 (OMIM:618027, 5/8)
- DPM3: muscular dystrophy-dystroglycanopathy type B15 (OMIM:618992, 1/1)
- DPYD: dihydropyrimidine dehydrogenase deficiency (OMIM:274270)
- DST: lethal congenital contracture syndrome 12 (OMIM:621511, 1/1); congenital myopathy 29 (OMIM:621510, 14/14)
- DYM: Dyggve-Melchior-Clausen disease (ORPHA:239, frequent)
- DYNC1H1: Charcot-Marie-Tooth disease axonal type 2O (OMIM:614228, 8/13)
- DYNC1I2: neurodevelopmental disorder with microcephaly and structural brain anomalies (OMIM:618492, 5/5)
- DYRK1A: Intellectual disability syndrome due to a DYRK1A point mutation (ORPHA:464311, frequent)
- EBF3: hypotonia, ataxia, and delayed development syndrome (OMIM:617330, 9/10)
- EEFSEC: neurodevelopmental disorder with progressive spasticity and brain abnormalities (OMIM:621102, 9/9)
- EFEMP2: Autosomal recessive cutis laxa type 1 (ORPHA:90349, frequent)
- EGR2 (early growth response 2): Charcot-Marie-Tooth disease type 4E (OMIM:605253); Charcot-Marie-Tooth disease type 3 (OMIM:145900, 1/1)
- EHMT1: Kleefstra syndrome due to a point mutation (ORPHA:261652, occasional)
- ELN: Autosomal dominant cutis laxa (ORPHA:90348, occasional)
- ELOVL1: ichthyotic keratoderma, spasticity, hypomyelination, and dysmorphic facial features (OMIM:618527, 2/2)
- EPG5: Vici syndrome (OMIM:242840)
- EPRS1 (glutamyl-prolyl-tRNA synthetase 1): leukodystrophy, hypomyelinating, 15 (OMIM:617951, 1/4)
- ERF: Chitayat syndrome (OMIM:617180, 4/6)
- ERI1: spondyloepimetaphyseal dysplasia, Guo-Campeau type (OMIM:620663, 1/1)
- ESPN (espin): Usher syndrome type 1 (ORPHA:231169, frequent)
- EXOSC2: retinitis pigmentosa-hearing loss-premature aging-short stature-facial dysmorphism syndrome (OMIM:617763)
- EXOSC3: Pontocerebellar hypoplasia type 1 (ORPHA:2254, very frequent)
- EXOSC8 (exosome component 8): Pontocerebellar hypoplasia type 1 (ORPHA:2254, very frequent)
- EXOSC9: Pontocerebellar hypoplasia type 1 (ORPHA:2254, very frequent)
- EXT2: seizures-scoliosis-macrocephaly syndrome (OMIM:616682)
- EXTL3: immunoskeletal dysplasia with neurodevelopmental abnormalities (OMIM:617425); Skeletal dysplasia-T-cell immunodeficiency-developmental delay syndrome (ORPHA:508533, very frequent)
- FASTKD2: mitochondrial complex IV deficiency, nuclear type 1 (OMIM:220110)
- FBLN1: FBLN1-related developmental delay-central nervous system anomaly-syndactyly syndrome (ORPHA:404451, frequent)
- FBLN5: Autosomal dominant cutis laxa (ORPHA:90348, occasional); Autosomal recessive cutis laxa type 1 (ORPHA:90349, frequent)
- FBN1: Neonatal Marfan syndrome (ORPHA:284979, very frequent); progeroid and marfanoid aspect-lipodystrophy syndrome (OMIM:616914, 1/1)
- FBN2: congenital contractural arachnodactyly (OMIM:121050)
- FBXW11: neurodevelopmental, jaw, eye, and digital syndrome (OMIM:618914, 6/7)
- FDX2: mitochondrial myopathy, episodic, with optic atrophy and reversible leukoencephalopathy (OMIM:251900)
- FDXR: multiple mitochondrial dysfunctions syndrome 9B (OMIM:620887, 3/3)
- FGD4: Charcot-Marie-Tooth disease type 4H (OMIM:609311, 6/6)
- FGFR3: achondroplasia (OMIM:100800)
- FIG4 (FIG4 phosphoinositide 5-phosphatase): Charcot-Marie-Tooth disease type 4J (OMIM:611228, occasional)
- FILIP1 (filamin A interacting protein 1): neuromuscular disorder, congenital, with dysmorphic facies (OMIM:620775, 7/10)
- FITM2: Siddiqi syndrome (OMIM:618635, 5/5)
- FKBP14: Ehlers-Danlos syndrome, kyphoscoliotic type, 2 (OMIM:614557, 7/7); Kyphoscoliotic Ehlers-Danlos syndrome due to FKBP22 deficiency (ORPHA:300179, very frequent)
- FKRP (fukutin related protein): FKRP-related limb-girdle muscular dystrophy R9 (ORPHA:34515, occasional); Congenital muscular dystrophy with intellectual disability (ORPHA:370968, frequent); Congenital muscular dystrophy without intellectual disability (ORPHA:370980, frequent); 2 more
- FKTN: Congenital muscular dystrophy without intellectual disability (ORPHA:370980, frequent); autosomal recessive limb-girdle muscular dystrophy type 2M (OMIM:611588, 3/3); muscular dystrophy-dystroglycanopathy type B4 (OMIM:613152, 1/1)
- FLG: Recessive X-linked ichthyosis (ORPHA:461, occasional)
- FLNA: Melnick-Needles syndrome (OMIM:309350)
- FOXG1: FOXG1 disorder (OMIM:613454)
- FOXP1: intellectual disability-severe speech delay-mild dysmorphism syndrome (OMIM:613670, 3/3); FOXP1 Syndrome (ORPHA:391372, frequent)
- FRA10AC1 (FRA10A associated CGG repeat 1): neurodevelopmental disorder with growth retardation, dysmorphic facies, and corpus callosum abnormalities (OMIM:620113, 3/5)
- FRMD5: neurodevelopmental disorder with eye movement abnormalities and ataxia (OMIM:620094, 8/8)
- FXR1: myopathy, congenital, with respiratory insufficiency and bone fractures (OMIM:618822, 4/4); myopathy, congenital proximal, with minicore lesions (OMIM:618823)
- FZD4: Familial exudative vitreoretinopathy (ORPHA:891, occasional)
- GAA (alpha glucosidase): Glycogen storage disease due to acid maltase deficiency, infantile onset (ORPHA:308552, frequent)
- GABBR1: neurodevelopmental disorder with language delay and variable cognitive abnormalities (OMIM:620502, 3/4)
- GABRA5: developmental and epileptic encephalopathy, 79 (OMIM:618559, 2/2)
- GALC: Late-infantile/juvenile Krabbe disease (ORPHA:206443, frequent)
- GALK1: Galactokinase deficiency (ORPHA:79237, occasional)
- GALNS: mucopolysaccharidosis type 4A (OMIM:253000, 1/1)
- GAN: giant axonal neuropathy 1 (OMIM:256850, 1/1)
- GARS1 (glycyl-tRNA synthetase 1): spinal muscular atrophy, infantile, James type (OMIM:619042, 2/2)
- GBA1 (glucosylceramidase beta 1): Gaucher disease-ophthalmoplegia-cardiovascular calcification syndrome (ORPHA:2072, very rare); Gaucher disease type III (OMIM:231000)
- GBF1 (golgi brefeldin A resistant guanine nucleotide exchange factor 1): Charcot-Marie-Tooth Disease, axonal, type 2GG (OMIM:606483, 1/7)
- GCK: Isolated permanent neonatal diabetes mellitus (ORPHA:99885, frequent)
- GDAP1: Autosomal recessive Charcot-Marie-Tooth disease with hoarseness (ORPHA:101097, occasional); Charcot-Marie-Tooth disease type 4A (OMIM:214400); Charcot-Marie-Tooth disease type 4A (ORPHA:99948, frequent); 1 more
- GDF6: Leber congenital amaurosis (ORPHA:65, occasional)
- GEMIN5: neurodevelopmental disorder with cerebellar atrophy and motor dysfunction (OMIM:619333, 30/30)
- GFM1: hepatoencephalopathy due to combined oxidative phosphorylation defect type 1 (OMIM:609060)
- GFPT1: congenital myasthenic syndrome 4C (OMIM:608931); congenital myasthenic syndrome 12 (OMIM:610542, 4/4); Congenital myasthenic syndrome with glycosylation defect (ORPHA:353327, frequent)
- GGPS1: muscular dystrophy, congenital hearing loss, and ovarian insufficiency syndrome (OMIM:619518, 1/1)
- GHR: Laron syndrome (ORPHA:633, frequent)
- GJB1 (gap junction protein beta 1): Charcot-Marie-Tooth disease X-linked dominant 1 (OMIM:302800, 3/8); X-linked progressive cerebellar ataxia (ORPHA:1175, frequent)
- GJC2: leukodystrophy, hypomyelinating, 2 (OMIM:608804, 5/5)
- GLE1: lethal arthrogryposis-anterior horn cell disease syndrome (OMIM:611890)
- GLRB: hyperekplexia 2 (OMIM:614619, 1/1)
- GMNN: Meier-Gorlin syndrome 6 (OMIM:616835, 2/3)
- GMPPB: Congenital muscular dystrophy with intellectual disability (ORPHA:370968, frequent); muscular dystrophy-dystroglycanopathy type B14 (OMIM:615351, 2/8); autosomal recessive limb-girdle muscular dystrophy type 2T (OMIM:615352, occasional); 1 more
- GNB5: language delay and attention deficit-hyperactivity disorder/cognitive impairment with or without cardiac arrhythmia (OMIM:617182, 3/5)
- GNPTAB: Mucolipidosis type II (ORPHA:576, very frequent)
- GPC3: Simpson-Golabi-Behmel syndrome type 1 (OMIM:312870, 8/13)
- GPRC5B: megalencephalic leukoencephalopathy with subcortical cysts 3 (OMIM:620447, 2/3)
- GPSM2 (G protein signaling modulator 2): Chudley-McCullough syndrome (OMIM:604213, 5/12)
- GRB10: Silver-Russell syndrome due to maternal uniparental disomy of chromosome 7 (ORPHA:96182, frequent)

Phenotype: Motor delay
A type of Developmental delay characterized by a delay in acquiring motor skills.
Identifier: HP:0001270
Synonyms: Delay in development of motor milestones; Delay in motor development; Delayed development of motor milestones; Delayed early motor milestones; Delayed motor development; Delayed motor milestones
Parent terms: is a Neurodevelopmental delay
Child terms with annotated genes: Delayed gross motor development (550); Delayed fine motor development (66); Persistent head lag (37)
